Organism: Mus musculus
Source: Enrichr library MGI Mammalian Phenotype Level 4 2024
Set type: genes associated with a phenotype
Resource: http://www.informatics.jax.org/

Genes (63):
- Alox8 (arachidonate 8-lipoxygenase)
- Ptma (prothymosin alpha)
- Chrna4 (cholinergic receptor, nicotinic, alpha polypeptide 4)
- Umod (uromodulin)
- Zscan10 (zinc finger and SCAN domain containing 10)
- Ffar3 (free fatty acid receptor 3)
- Ntsr1 (neurotensin receptor 1)
- Mecp2 (methyl CpG binding protein 2)
- Prf1 (perforin 1 (pore forming protein))
- Grk5 (G protein-coupled receptor kinase 5)
- Prokr1 (prokineticin receptor 1)
- Cyp1a2 (cytochrome P450, family 1, subfamily a, polypeptide 2)
- Nos3 (nitric oxide synthase 3, endothelial cell)
- Vamp7 (vesicle-associated membrane protein 7)
- Gtf2ird1 (general transcription factor II I repeat domain-containing 1)
- Mlxipl (MLX interacting protein-like)
- Slc18a2 (solute carrier family 18 (vesicular monoamine), member 2)
- Rrp1 (ribosomal RNA processing 1)
- Ghrl (ghrelin)
- Flnc (filamin C, gamma)
- Lep (leptin)
- Agpat2 (1-acylglycerol-3-phosphate O-acyltransferase 2)
- Fcer2a (Fc receptor, IgE, low affinity II, alpha polypeptide)
- Scg5 (secretogranin V)
- Fgf21 (fibroblast growth factor 21)
- Thra (thyroid hormone receptor alpha)
- Prlr (prolactin receptor)
- Clic5 (chloride intracellular channel 5)
- Dusp1 (dual specificity phosphatase 1)
- Pnpla7 (patatin-like phospholipase domain containing 7)
- Agtr2 (angiotensin II receptor, type 2)
- Oma1 (OMA1 zinc metallopeptidase)
- Drd2 (dopamine receptor D2)
- Nlrc3 (NLR family, CARD domain containing 3)
- Edn2 (endothelin 2)
- Cspg4 (chondroitin sulfate proteoglycan 4)
- Tlr4 (toll-like receptor 4)
- Ndufs4 (NADH:ubiquinone oxidoreductase core subunit S4)
- Pparg (peroxisome proliferator activated receptor gamma)
- Pdyn (prodynorphin)
- Impact (impact, RWD domain protein)
- Ache (acetylcholinesterase)
- Ncoa3 (nuclear receptor coactivator 3)
- Stx11 (syntaxin 11)
- Ncor2 (nuclear receptor co-repressor 2)
- Plac8 (placenta-specific 8)
- Ghr (growth hormone receptor)
- Lepr (leptin receptor)
- Tk2 (thymidine kinase 2, mitochondrial)
- Sln (sarcolipin)
- Hspa1b (heat shock protein family A (Hsp70) member 1B)
- Ckap5 (cytoskeleton associated protein 5)
- Atox1 (antioxidant 1 copper chaperone)
- Prokr2 (prokineticin receptor 2)
- Kl (klotho)
- Ces1g (carboxylesterase 1G)
- Slc6a2 (solute carrier family 6 (neurotransmitter transporter, noradrenalin), member 2)
- Faah (fatty acid amide hydrolase)
- Chrm3 (cholinergic receptor, muscarinic 3, cardiac)
- Idua (iduronidase, alpha-L)
- Caskin1 (CASK interacting protein 1)
- Nr1h4 (nuclear receptor subfamily 1, group H, member 4)
- Rab27a (RAB27A, member RAS oncogene family)

Set: Decreased Body Temperature MP:0005534
